# WNT9B

Organism: Homo sapiens
Source: Harmonizome dataset Pathway Commons Protein-Protein Interactions
Set type: interacting protein
Association: protein-protein associations from low-throughput or high-throughput protein-protein interaction data
Measurement: association by data aggregation

wingless-type MMTV integration site family, member 9B. The WNT gene family consists of structurally related genes that encode secreted signaling proteins. These proteins have been implicated in oncogenesis and in several developmental processes, including regulation of cell fate and patterning during embryogenesis. This gene is a member of the WNT gene family. Study of its expression in the teratocarcinoma cell line NT2 suggests that it may be implicated in the early process of neuronal differentiation of NT2 cells induced by retinoic acid. This gene is clustered with WNT3, another family member, in the chromosome 17q21 region. [provided by RefSeq, Jul 2008] (NCBI Entrez Gene Database, 7484)

Genes (35):
- SAG (S-antigen visual arrestin)
- DVL1 (dishevelled segment polarity protein 1)
- ARRB2 (arrestin beta 2)
- ARR3 (arrestin 3)
- GNA11 (G protein subunit alpha 11)
- GNB1 (G protein subunit beta 1)
- SFRP5 (secreted frizzled related protein 5)
- ARRB1 (arrestin beta 1)
- TMED5 (transmembrane p24 trafficking protein 5)
- GNG4 (G protein subunit gamma 4)
- GNG3 (G protein subunit gamma 3)
- GNG7 (G protein subunit gamma 7)
- GNG13 (G protein subunit gamma 13)
- GNB3 (G protein subunit beta 3)
- GNAQ (G protein subunit alpha q)
- GNA15 (G protein subunit alpha 15)
- GNB4 (G protein subunit beta 4)
- GNB2 (G protein subunit beta 2)
- SFRP1 (secreted frizzled related protein 1)
- CTNNB1 (catenin beta 1)
- DVL2 (dishevelled segment polarity protein 2)
- MGMT (O-6-methylguanine-DNA methyltransferase)
- GNG12 (G protein subunit gamma 12)
- FRZB (frizzled related protein)
- GNG8 (G protein subunit gamma 8)
- SFRP4 (secreted frizzled related protein 4)
- GNA14 (G protein subunit alpha 14)
- PORCN (porcupine O-acyltransferase)
- GNG10 (G protein subunit gamma 10)
- GNG5 (G protein subunit gamma 5)
- GNG2 (G protein subunit gamma 2)
- CER1 (cerberus 1, DAN family BMP antagonist)
- DACT1 (dishevelled binding antagonist of beta catenin 1)
- DVL3 (dishevelled segment polarity protein 3)
- SFRP2 (secreted frizzled related protein 2)

Link: http://www.ncbi.nlm.nih.gov/gene/7484
